GO term: positive regulation of Rho protein signal transduction
Species: Homo sapiens
Database: Gene Ontology annotations
Description: Any process that activates or increases the frequency, rate or extent of Rho protein signal transduction.
Identifier: GO:0035025
Synonyms: up regulation of Rho protein signal transduction; up-regulation of Rho protein signal transduction; upregulation of Rho protein signal transduction
Parent terms: is a regulation of Rho protein signal transduction; is a positive regulation of small GTPase mediated signal transduction
Regulates: positively regulates Rho protein signal transduction
Aspect: biological process
Evidence codes: IBA biological aspect of ancestor; IDA direct assay; IEA electronic annotation; IMP mutant phenotype; ISS sequence or structural similarity; TAS traceable author statement

Genes annotated directly (30):
- ARHGEF3 (Rho guanine nucleotide exchange factor 3): involved in, IBA
- GPR4 (G protein-coupled receptor 4): involved in, IDA PMID:17462861; IMP PMID:20211729
- ARHGEF5 (Rho guanine nucleotide exchange factor 5): involved in, IDA PMID:15601624
- SEMA4D (semaphorin 4D): involved in, ISS (part of semaphorin-plexin signaling pathway); IEA
- ARRB1 (arrestin beta 1): involved in, IMP PMID:15611106
- GPR55 (G protein-coupled receptor 55): involved in, IDA PMID:19805329
- COL3A1 (collagen type III alpha 1 chain): involved in, ISS; IEA
- ADGRG1 (adhesion G protein-coupled receptor G1): involved in, ISS; IEA
- APOA1 (apolipoprotein A1): involved in, IDA (occurs in smooth muscle cell; has input RHOA) PMID:23726972
- SYNPO2L (synaptopodin 2 like): involved in, ISS PMID:29206857
- ROBO1 (roundabout guidance receptor 1): involved in, IMP PMID:26529257
- CSNK1A1 (casein kinase 1 alpha 1): involved in, IDA PMID:25500533
- ARHGEF10 (Rho guanine nucleotide exchange factor 10): involved in, IDA PMID:16896804
- TEK (TEK receptor tyrosine kinase): involved in, IMP PMID:12816861
- F2R (coagulation factor II thrombin receptor): involved in, ISS; IEA
- RAC1 (Rac family small GTPase 1): involved in, TAS PMID:9312003
- PLXNB1 (plexin B1): involved in, ISS (part of semaphorin-plexin signaling pathway); IEA
- NET1 (neuroepithelial cell transforming 1): involved in, IBA
- RTN4R (reticulon 4 receptor): involved in, IMP PMID:16712417; IBA
- PRAG1 (PEAK1 related, kinase-activating pseudokinase 1): involved in, ISS
- ARHGEF15 (Rho guanine nucleotide exchange factor 15): involved in, IMP PMID:36929019
- LPAR1 (lysophosphatidic acid receptor 1): involved in, ISS
- ABRA (actin binding Rho activating protein): involved in, IEA; ISS; IBA
- F2RL1 (F2R like trypsin receptor 1): involved in, IMP PMID:20826780; ISS; IBA; IEA
- AKAP13 (A-kinase anchoring protein 13): involved in, IDA PMID:11546812; IMP PMID:21224381; IBA
- ERBB2 (erb-b2 receptor tyrosine kinase 2): involved in, ISS (part of semaphorin-plexin signaling pathway); IEA
- FXR1 (FMR1 autosomal homolog 1): involved in, IDA PMID:39106863
- F11R (F11 receptor): involved in, IDA (occurs in endothelial cell of umbilical vein) PMID:26985018
- MCF2L (MCF.2 cell line derived transforming sequence like): involved in, IDA PMID:15157669
- FERMT2 (FERM domain containing kindlin 2): involved in, IMP (occurs in mesenchymal stem cell; has input RHOA) PMID:29496737
